female sex determination
Homo sapiens, Gene Ontology annotations

The specification of female sex of an individual organism.

Identifier: GO:0030237
Parent terms: is a sex determination; part of multicellular organism development
Aspect: biological process
Evidence codes: IMP mutant phenotype

Genes annotated directly (1):
- WNT4 (Wnt family member 4): involved in, IMP PMID:11283799
